peeling skin syndrome
Rattus norvegicus, Rat Genome Database disease ontology annotations

A skin disease that is characterized by the painless, continuous peeling of the top layer of skin.

Identifier: DOID:0060283
Synonyms: deciduous skin; familial continuous generalized skin peeling; familial continuous skin peeling syndrome; keratolysis exfoliativa congenita; keratosis exfoliativa congenita; peeling skin disease
Parent terms: is a autosomal recessive disease; is a syndrome; is a Exfoliative Dermatitis; is a Genetic Skin Diseases
Child terms with annotated genes: peeling skin syndrome 1 (2); peeling skin syndrome 2 (1); peeling skin syndrome 4 (2); peeling skin syndrome 5 (1); peeling skin syndrome 6 (1); PLACK syndrome (1)
Evidence codes: ISO sequence orthology

Genes annotated directly (2):
- Cdsn (corneodesmosin): ISO from CTD
- Serpinb8 (serpin family B member 8): ISO from CTD

Further genes annotated to more specific terms (5):
- Cast (calpastatin)
- Csta (cystatin A)
- Flg2 (filaggrin 2)
- Tgm5 (transglutaminase 5)
- Krt2 (keratin 2)
